Set: Top 500 down genes for SARS-CoV-2 infection in Rhesus macaques at Group 3 dose in PBMCs at 14 DPI from GSE156701
Species: Homo sapiens
Database: Enrichr library COVID-19 Related Gene Sets 2021
Study: GSE156701
Set type: gene sets from coronavirus studies: infection signatures, host interactors and screen hits
Resource: https://maayanlab.cloud/covid19/

Genes (459):
ABHD12, ABHD16B, ABHD5, ABI1, ADAM9, ADORA2B, ADPGK, AGK, AHSA1, AKIRIN1, AKR7A3, AKTIP, ALOX5AP, ALPK3, AMZ2, ANKRD37, ANXA3, AP3S1, APMAP, APOBEC3G, AQP9, ARF4, ARG2, ARHGAP24, ARHGEF10L,
ARID5A, ARL6IP6, ARL8B, ARPC1A, ARPC5, ASAH1, ATG12, ATG3, ATP11A, ATP1B3, ATP6AP2, ATP6V0E1, B3GALNT1, BAMBI, BASP1, BBC3, BCL3, BEAN1, BMP4, BTG1, CACYBP, CADM1, CALM2, CASP7, CASS4,
CCDC149, CCL15, CCL22, CCNJL, CCR1, CD163L1, CD164, CD300A, CD300LB, CD47, CD53, CD58, CD59, CD82, CDC42EP3, CDC42SE1, CDH13, CEBPB, CEBPD, CEPT1, CHIC2, CHMP7, CHORDC1, CHST11, CKLF,
CLEC4A, CLIP2, CLN5, CLPTM1L, CMBL, CNOT8, COMP, CPNE2, CRADD, CREG2, CRYGS, CSF2RB, CSTB, CTBS, CTSZ, CXCR1, CXCR2, CXCR4, CYB5R2, CYB5R4, CYBRD1, CYP3A5, CYTIP, DAGLB, DAPP1,
DDIT4, DEGS1, DGAT2, DHRS7, DNAJA1, DNAJB1, DNAJB6, DNASE1L1, DNTTIP1, DOLK, DRAM1, DTX4, DUSP1, EDEM2, EFHD2, EGLN1, ELL3, EMB, EMC7, ERF, ESRRA, EVI2B, FAM43A, FAM89A, FARS2,
FBXL3, FCAR, FCGR2A, FCGR2B, FKBP4, FLOT1, FOS, FPR1, FPR2, FPR3, FTH1, FUCA1, FURIN, FUT7, GBP6, GIT2, GLA, GLIPR1, GLRX, GMPR2, GNB1, GNG10, GNG2, GNG5, GOLGA7,
GPR137B, GPR141, GPR180, GPR65, GSDMA, GTF2B, HBP1, HCAR2, HCK, HERPUD1, HES1, HEXIM2, HHEX, HMOX1, HOPX, HSD17B11, HSPA1A, HSPA4L, HSPA6, HSPBAP1, HSPH1, ICOSLG, IDO1, IFI30, IFITM2,
IFNGR1, IFNGR2, IGF1, IL10RB, IL13RA1, IL1B, IL1R2, IL1RAP, IL1RN, INF2, IQSEC2, IRAK1, IRAK4, IRF2BPL, ITM2B, IVNS1ABP, JAGN1, JDP2, JUNB, KATNBL1, KBTBD11, KCNJ15, KCNJ2, KCTD12, KLF10,
KLHL25, LAMP2, LAMTOR3, LAT2, LGALS3, LILRA2, LILRB4, LITAF, LMAN2L, LMBRD1, LMNB1, LMO2, LMTK1, LPCAT2, LPGAT1, LRIF1, LRPAP1, LRRC32, LRRC4, LTBR, LYN, LYPD8, MAFG, MAPK1, MBD1,
MED21, MGAT2, MGME1, MGST1, MILR1, MLX, MMP10, MNDA, MOB1A, MORC3, MPZL2, MRPL49, MS4A4A, MSL1, MSR1, MSRA, MSRB1, MTCH1, MYD88, NAALAD2, NAMPT, NECAP1, NEU1, NFIL3, NFKBIA,
NFKBID, NGRN, NINJ1, NMI, NMNAT3, NOD2, NOTCH4, NR4A3, NRBF2, NT5DC1, NUAK2, NUDT5, NUDT9, OSM, OSTF1, PARD6A, PAWR, PDCD1LG2, PDCD5, PECR, PELI1, PELI2, PEPD, PFKFB3, PGAP2,
PGM2, PIAS1, PIGH, PILRA, PIM3, PISD, PLA2G6, PLA2G7, PLB1, PLBD1, PLP2, PPID, PPM1L, PPP2CA, PPP3R1, PPT1, PREB, PRELID1, PRIMA1, PRKAB1, PRODH, PROK2, PRPSAP2, PSEN1, PSMA1,
PTEN, PTGES3, PTGS2, PTPRE, QPCT, RAB11A, RAB1A, RAB1B, RAB20, RAB21, RAB32, RAB5C, RABL3, RAF1, RARA, RCAN1, RCBTB1, RCHY1, RECQL4, REEP5, RFC2, RGS19, RHPN2, RIPK2, RIT1,
RNASE2, RNASET2, RNF13, RNF130, RNF146, RNF149, RNFT1, RRAGD, RTN4, S100A3, SAMD9, SAMSN1, SCPEP1, SCYL1, SDCBP, SDHAF2, SDHC, SEC11A, SEC22B, SELL, SELPLG, SERPINA1, SERPINB1, SERPINB10, SERPINE2,
SEZ6, SGK1, SGMS1, SH2B3, SH3BGRL, SH3BP5, SHISA5, SIGLEC14, SIGLEC5, SIRAL1, SIRPA, SIRPB1, SLA, SLBP, SLC16A3, SLC23A2, SLC24A4, SLC25A33, SLC29A3, SLC2A13, SLC2A14, SLC35A5, SLC39A1, SLC7A7, SMNDC1,
SNN, SNX18, SNX2, SOCS3, SOD2, SP3, SPR, SPSB1, SPTSSA, SRGN, SSBP2, ST3GAL4, STX11, STX12, SULF2, SUPT4H1, SYS1, TAF12, TANK, TBK1, TBPL1, TDRD6, TFEC, TGFA, TGFBR1,
TIFA, TKTL1, TLE1, TLR1, TLR2, TM6SF1, TM7SF3, TM9SF1, TMED7, TMEM140, TMEM170B, TMEM185B, TMEM38A, TMEM41A, TMEM59, TMEM60, TNFRSF10A, TNFRSF1A, TNFSF8, TOMM34, TOR1A, TP53I11, TPD52L2, TPST1, TREM1,
TREM2, TRIM22, TSC22D3, TSEN34, TUBB3, TUBB4A, TXNL1, UBC, UBE2A, UBE2D1, UBE2E3, UBE2W, UGP2, UNC50, VASH2, VASN, WDR55, WNT7B, YIPF1, YIPF4, ZBED8L, ZBTB34, ZBTB7B, ZDHHC7, ZFP36L2,
ZNF281, ZNF484, ZNF547, ZNF768, ZNF775, ZNF83, ZNF853, ZNRF2, ZSCAN25
